Organism: Rattus norvegicus
Source: Gene Ontology annotations
Aspect: molecular function
Evidence codes: IBA biological aspect of ancestor; IDA direct assay; ISO sequence orthology

Genes annotated directly (1):
- Slc11a2 (solute carrier family 11 member 2): enables, IDA PMID:9242408; IBA; ISO

GO term: nickel cation transmembrane transporter activity
Enables the transfer of nickel (Ni) cations from one side of a membrane to the other.
Identifier: GO:0015099
Parent terms: is a transition metal ion transmembrane transporter activity
